GO term: polyuridylation-dependent mRNA catabolic process
Species: Xenopus laevis
Database: Gene Ontology annotations
Description: The chemical reactions and pathways resulting in the breakdown of a messenger RNA (mRNA) molecule, initiated by the enzymatic addition of a sequence of uridylyl residues (polyuridylation) at the 3' end of the target mRNA.
Identifier: GO:1990074
Parent terms: is a mRNA catabolic process; is a modification-dependent macromolecule catabolic process; is a mRNA destabilization
Aspect: biological process
Evidence codes: IEA electronic annotation

Genes annotated directly (2):
- dis3l2.S (DIS3 like 3'-5' exoribonuclease 2 S homeolog): acts upstream of or within, IEA
- dis3l2.L (DIS3 like 3'-5' exoribonuclease 2 L homeolog): acts upstream of or within, IEA
